# protein dephosphorylation (GO:0006470)

Organism: Homo sapiens
Source: miEAA, GO Annotations indirect mature

microRNAs (1350):
hsa-let-7a-5p, hsa-let-7b-5p, hsa-let-7c-5p, hsa-let-7d-5p, hsa-let-7e-5p, hsa-let-7f-5p, hsa-let-7g-5p, hsa-let-7i-5p, hsa-miR-1-3p, hsa-miR-100-3p, hsa-miR-100-5p, hsa-miR-101-3p, hsa-miR-101-5p, hsa-miR-103a-2-5p, hsa-miR-103a-3p, hsa-miR-103b, hsa-miR-105-5p, hsa-miR-106a-3p, hsa-miR-106a-5p, hsa-miR-106b-3p, hsa-miR-106b-5p, hsa-miR-107, hsa-miR-10a-3p, hsa-miR-10a-5p, hsa-miR-10b-5p,
hsa-miR-1178-3p, hsa-miR-1179, hsa-miR-1180-5p, hsa-miR-1182, hsa-miR-1184, hsa-miR-1185-5p, hsa-miR-1193, hsa-miR-1199-3p, hsa-miR-1205, hsa-miR-1206, hsa-miR-1207-3p, hsa-miR-1207-5p, hsa-miR-122-5p, hsa-miR-1224-3p, hsa-miR-1225-3p, hsa-miR-1226-3p, hsa-miR-1228-3p, hsa-miR-1228-5p, hsa-miR-1229-3p, hsa-miR-1229-5p, hsa-miR-122b-5p, hsa-miR-1233-5p, hsa-miR-1236-5p, hsa-miR-1237-3p, hsa-miR-1237-5p,
hsa-miR-1238-3p, hsa-miR-124-3p, hsa-miR-124-5p, hsa-miR-1246, hsa-miR-1247-3p, hsa-miR-1248, hsa-miR-1249-5p, hsa-miR-1250-3p, hsa-miR-1252-5p, hsa-miR-1253, hsa-miR-1255a, hsa-miR-1255b-5p, hsa-miR-1257, hsa-miR-125a-3p, hsa-miR-125a-5p, hsa-miR-125b-2-3p, hsa-miR-125b-5p, hsa-miR-126-3p, hsa-miR-126-5p, hsa-miR-1262, hsa-miR-1264, hsa-miR-1265, hsa-miR-1267, hsa-miR-1271-5p, hsa-miR-1273h-3p,
hsa-miR-1273h-5p, hsa-miR-1276, hsa-miR-1277-5p, hsa-miR-1279, hsa-miR-128-1-5p, hsa-miR-128-2-5p, hsa-miR-128-3p, hsa-miR-1281, hsa-miR-1282, hsa-miR-1283, hsa-miR-1285-3p, hsa-miR-1286, hsa-miR-1287-3p, hsa-miR-1287-5p, hsa-miR-129-5p, hsa-miR-1291, hsa-miR-1292-3p, hsa-miR-1293, hsa-miR-1294, hsa-miR-1295b-5p, hsa-miR-1296-3p, hsa-miR-1297, hsa-miR-1298-3p, hsa-miR-1303, hsa-miR-1304-3p,
hsa-miR-1305, hsa-miR-1306-5p, hsa-miR-1307-3p, hsa-miR-130a-3p, hsa-miR-130a-5p, hsa-miR-130b-3p, hsa-miR-130b-5p, hsa-miR-1321, hsa-miR-1323, hsa-miR-133b, hsa-miR-134-3p, hsa-miR-1343-5p, hsa-miR-135a-5p, hsa-miR-135b-5p, hsa-miR-136-5p, hsa-miR-138-2-3p, hsa-miR-138-5p, hsa-miR-139-5p, hsa-miR-141-3p, hsa-miR-142-3p, hsa-miR-142-5p, hsa-miR-143-3p, hsa-miR-144-3p, hsa-miR-145-5p, hsa-miR-1468-3p,
hsa-miR-147a, hsa-miR-148a-5p, hsa-miR-148b-3p, hsa-miR-149-3p, hsa-miR-149-5p, hsa-miR-150-5p, hsa-miR-152-3p, hsa-miR-152-5p, hsa-miR-153-3p, hsa-miR-153-5p, hsa-miR-154-5p, hsa-miR-155-3p, hsa-miR-155-5p, hsa-miR-15a-5p, hsa-miR-15b-5p, hsa-miR-16-1-3p, hsa-miR-16-5p, hsa-miR-17-3p, hsa-miR-17-5p, hsa-miR-181a-2-3p, hsa-miR-181a-5p, hsa-miR-181b-5p, hsa-miR-181c-5p, hsa-miR-181d-5p, hsa-miR-182-5p,
hsa-miR-1825, hsa-miR-1827, hsa-miR-183-5p, hsa-miR-185-3p, hsa-miR-185-5p, hsa-miR-186-3p, hsa-miR-186-5p, hsa-miR-187-5p, hsa-miR-188-5p, hsa-miR-18a-3p, hsa-miR-18a-5p, hsa-miR-18b-5p, hsa-miR-1908-5p, hsa-miR-1909-3p, hsa-miR-1909-5p, hsa-miR-190a-3p, hsa-miR-190a-5p, hsa-miR-190b-5p, hsa-miR-191-5p, hsa-miR-1910-5p, hsa-miR-1912-3p, hsa-miR-1914-3p, hsa-miR-1914-5p, hsa-miR-1915-3p, hsa-miR-192-3p,
hsa-miR-192-5p, hsa-miR-193a-3p, hsa-miR-193b-3p, hsa-miR-194-3p, hsa-miR-194-5p, hsa-miR-195-5p, hsa-miR-196a-3p, hsa-miR-196a-5p, hsa-miR-197-3p, hsa-miR-197-5p, hsa-miR-1976, hsa-miR-199a-3p, hsa-miR-19a-3p, hsa-miR-19b-3p, hsa-miR-200a-3p, hsa-miR-200a-5p, hsa-miR-200b-3p, hsa-miR-200c-3p, hsa-miR-200c-5p, hsa-miR-202-3p, hsa-miR-203a-3p, hsa-miR-203b-3p, hsa-miR-204-5p, hsa-miR-205-5p, hsa-miR-206,
hsa-miR-208a-3p, hsa-miR-208a-5p, hsa-miR-208b-3p, hsa-miR-208b-5p, hsa-miR-20a-3p, hsa-miR-20a-5p, hsa-miR-20b-5p, hsa-miR-21-3p, hsa-miR-21-5p, hsa-miR-210-3p, hsa-miR-211-3p, hsa-miR-211-5p, hsa-miR-2110, hsa-miR-2113, hsa-miR-2115-3p, hsa-miR-2115-5p, hsa-miR-2116-3p, hsa-miR-2117, hsa-miR-214-3p, hsa-miR-214-5p, hsa-miR-215-5p, hsa-miR-216a-5p, hsa-miR-216b-3p, hsa-miR-216b-5p, hsa-miR-217-5p,
hsa-miR-218-2-3p, hsa-miR-218-5p, hsa-miR-219a-5p, hsa-miR-22-3p, hsa-miR-221-3p, hsa-miR-221-5p, hsa-miR-222-3p, hsa-miR-222-5p, hsa-miR-223-5p, hsa-miR-224-3p, hsa-miR-2276-3p, hsa-miR-2276-5p, hsa-miR-2278, hsa-miR-2355-5p, hsa-miR-2392, hsa-miR-23a-3p, hsa-miR-23a-5p, hsa-miR-23b-3p, hsa-miR-23b-5p, hsa-miR-24-3p, hsa-miR-2467-3p, hsa-miR-25-3p, hsa-miR-2682-5p, hsa-miR-26a-1-3p, hsa-miR-26a-2-3p,
hsa-miR-26a-5p, hsa-miR-26b-5p, hsa-miR-27a-3p, hsa-miR-27a-5p, hsa-miR-27b-3p, hsa-miR-27b-5p, hsa-miR-28-5p, hsa-miR-2861, hsa-miR-2909, hsa-miR-296-3p, hsa-miR-299-3p, hsa-miR-299-5p, hsa-miR-29a-3p, hsa-miR-29a-5p, hsa-miR-29b-3p, hsa-miR-29c-3p, hsa-miR-29c-5p, hsa-miR-301a-3p, hsa-miR-301a-5p, hsa-miR-301b-3p, hsa-miR-302a-3p, hsa-miR-302a-5p, hsa-miR-302b-3p, hsa-miR-302b-5p, hsa-miR-302c-3p,
hsa-miR-302d-3p, hsa-miR-302d-5p, hsa-miR-302e, hsa-miR-302f, hsa-miR-3064-5p, hsa-miR-3065-5p, hsa-miR-30a-5p, hsa-miR-30b-3p, hsa-miR-30b-5p, hsa-miR-30c-1-3p, hsa-miR-30c-2-3p, hsa-miR-30c-5p, hsa-miR-30d-5p, hsa-miR-30e-5p, hsa-miR-31-3p, hsa-miR-31-5p, hsa-miR-3115, hsa-miR-3116, hsa-miR-3117-3p, hsa-miR-3120-3p, hsa-miR-3120-5p, hsa-miR-3121-3p, hsa-miR-3122, hsa-miR-3125, hsa-miR-3126-3p,
hsa-miR-3126-5p, hsa-miR-3127-3p, hsa-miR-3128, hsa-miR-3132, hsa-miR-3133, hsa-miR-3134, hsa-miR-3135a, hsa-miR-3135b, hsa-miR-3136-3p, hsa-miR-3136-5p, hsa-miR-3138, hsa-miR-3139, hsa-miR-3140-3p, hsa-miR-3141, hsa-miR-3144-3p, hsa-miR-3148, hsa-miR-3149, hsa-miR-3150b-3p, hsa-miR-3151-5p, hsa-miR-3152-3p, hsa-miR-3154, hsa-miR-3156-3p, hsa-miR-3158-3p, hsa-miR-3158-5p, hsa-miR-3160-5p,
hsa-miR-3162-3p, hsa-miR-3162-5p, hsa-miR-3163, hsa-miR-3164, hsa-miR-3165, hsa-miR-3166, hsa-miR-3169, hsa-miR-3173-3p, hsa-miR-3173-5p, hsa-miR-3175, hsa-miR-3179, hsa-miR-3180, hsa-miR-3180-3p, hsa-miR-3180-5p, hsa-miR-3183, hsa-miR-3184-5p, hsa-miR-3185, hsa-miR-3187-5p, hsa-miR-3188, hsa-miR-3189-5p, hsa-miR-3190-3p, hsa-miR-3190-5p, hsa-miR-3191-3p, hsa-miR-3191-5p, hsa-miR-3192-3p,
hsa-miR-3192-5p, hsa-miR-3195, hsa-miR-3196, hsa-miR-3198, hsa-miR-32-5p, hsa-miR-3201, hsa-miR-3202, hsa-miR-320a-3p, hsa-miR-323a-3p, hsa-miR-324-3p, hsa-miR-324-5p, hsa-miR-328-3p, hsa-miR-328-5p, hsa-miR-329-3p, hsa-miR-331-3p, hsa-miR-335-3p, hsa-miR-335-5p, hsa-miR-338-3p, hsa-miR-339-5p, hsa-miR-33a-3p, hsa-miR-340-3p, hsa-miR-340-5p, hsa-miR-342-3p, hsa-miR-342-5p, hsa-miR-345-3p,
hsa-miR-346, hsa-miR-34a-3p, hsa-miR-34a-5p, hsa-miR-34b-5p, hsa-miR-34c-3p, hsa-miR-34c-5p, hsa-miR-3529-3p, hsa-miR-3605-5p, hsa-miR-3606-3p, hsa-miR-3611, hsa-miR-3613-3p, hsa-miR-3615, hsa-miR-3616-3p, hsa-miR-3617-5p, hsa-miR-3619-5p, hsa-miR-362-3p, hsa-miR-363-3p, hsa-miR-363-5p, hsa-miR-3646, hsa-miR-3650, hsa-miR-3652, hsa-miR-3658, hsa-miR-3659, hsa-miR-365a-3p, hsa-miR-3662,
hsa-miR-3664-3p, hsa-miR-3664-5p, hsa-miR-3665, hsa-miR-3666, hsa-miR-3667-3p, hsa-miR-367-3p, hsa-miR-367-5p, hsa-miR-3671, hsa-miR-3672, hsa-miR-3675-3p, hsa-miR-3675-5p, hsa-miR-3678-3p, hsa-miR-3679-3p, hsa-miR-3679-5p, hsa-miR-3680-3p, hsa-miR-3680-5p, hsa-miR-3688-5p, hsa-miR-3689a-3p, hsa-miR-3689b-3p, hsa-miR-3689c, hsa-miR-3689d, hsa-miR-369-3p, hsa-miR-3692-3p, hsa-miR-370-5p, hsa-miR-3714,
hsa-miR-371a-5p, hsa-miR-371b-3p, hsa-miR-371b-5p, hsa-miR-372-3p, hsa-miR-372-5p, hsa-miR-373-3p, hsa-miR-373-5p, hsa-miR-374b-3p, hsa-miR-374c-3p, hsa-miR-375-3p, hsa-miR-376a-2-5p, hsa-miR-376a-3p, hsa-miR-376a-5p, hsa-miR-376b-3p, hsa-miR-377-3p, hsa-miR-377-5p, hsa-miR-378a-5p, hsa-miR-379-3p, hsa-miR-380-3p, hsa-miR-381-3p, hsa-miR-382-3p, hsa-miR-382-5p, hsa-miR-383-3p, hsa-miR-3907, hsa-miR-3908,
hsa-miR-3909, hsa-miR-3910, hsa-miR-3911, hsa-miR-3912-5p, hsa-miR-3913-5p, hsa-miR-3915, hsa-miR-3916, hsa-miR-3918, hsa-miR-3919, hsa-miR-3920, hsa-miR-3922-5p, hsa-miR-3924, hsa-miR-3925-5p, hsa-miR-3926, hsa-miR-3927-3p, hsa-miR-3928-3p, hsa-miR-3929, hsa-miR-3934-3p, hsa-miR-3934-5p, hsa-miR-3941, hsa-miR-3943, hsa-miR-3973, hsa-miR-3974, hsa-miR-3977, hsa-miR-409-3p,
hsa-miR-410-3p, hsa-miR-411-3p, hsa-miR-421, hsa-miR-423-3p, hsa-miR-423-5p, hsa-miR-424-5p, hsa-miR-425-5p, hsa-miR-4251, hsa-miR-4252, hsa-miR-4255, hsa-miR-4257, hsa-miR-4258, hsa-miR-4262, hsa-miR-4263, hsa-miR-4265, hsa-miR-4266, hsa-miR-4269, hsa-miR-4270, hsa-miR-4271, hsa-miR-4272, hsa-miR-4274, hsa-miR-4275, hsa-miR-4279, hsa-miR-4280, hsa-miR-4282,
hsa-miR-4283, hsa-miR-4284, hsa-miR-4287, hsa-miR-4288, hsa-miR-429, hsa-miR-4291, hsa-miR-4292, hsa-miR-4293, hsa-miR-4295, hsa-miR-4296, hsa-miR-4297, hsa-miR-4300, hsa-miR-4301, hsa-miR-4302, hsa-miR-4305, hsa-miR-4306, hsa-miR-4307, hsa-miR-4308, hsa-miR-4309, hsa-miR-4310, hsa-miR-4311, hsa-miR-4316, hsa-miR-4318, hsa-miR-4319, hsa-miR-432-5p,
hsa-miR-4322, hsa-miR-4327, hsa-miR-4328, hsa-miR-4418, hsa-miR-4421, hsa-miR-4423-5p, hsa-miR-4425, hsa-miR-4430, hsa-miR-4433a-3p, hsa-miR-4433b-3p, hsa-miR-4434, hsa-miR-4436b-3p, hsa-miR-4436b-5p, hsa-miR-4439, hsa-miR-4441, hsa-miR-4445-5p, hsa-miR-4446-3p, hsa-miR-4446-5p, hsa-miR-4447, hsa-miR-4452, hsa-miR-4456, hsa-miR-4458, hsa-miR-4464, hsa-miR-4465, hsa-miR-4468,
hsa-miR-4469, hsa-miR-4472, hsa-miR-4475, hsa-miR-4476, hsa-miR-4477a, hsa-miR-4478, hsa-miR-448, hsa-miR-4480, hsa-miR-4481, hsa-miR-4483, hsa-miR-4484, hsa-miR-4485-5p, hsa-miR-4488, hsa-miR-4489, hsa-miR-4490, hsa-miR-4493, hsa-miR-4494, hsa-miR-4495, hsa-miR-4496, hsa-miR-449a, hsa-miR-449b-3p, hsa-miR-449b-5p, hsa-miR-449c-5p, hsa-miR-4500, hsa-miR-4501,
hsa-miR-4502, hsa-miR-4503, hsa-miR-4505, hsa-miR-450a-1-3p, hsa-miR-450a-5p, hsa-miR-450b-3p, hsa-miR-450b-5p, hsa-miR-4510, hsa-miR-4511, hsa-miR-4512, hsa-miR-4513, hsa-miR-4514, hsa-miR-4516, hsa-miR-4517, hsa-miR-4519, hsa-miR-452-3p, hsa-miR-4520-3p, hsa-miR-4524a-3p, hsa-miR-4524a-5p, hsa-miR-4524b-3p, hsa-miR-4524b-5p, hsa-miR-4525, hsa-miR-4530, hsa-miR-4533, hsa-miR-4534,
hsa-miR-454-3p, hsa-miR-455-3p, hsa-miR-455-5p, hsa-miR-4632-5p, hsa-miR-4633-3p, hsa-miR-4633-5p, hsa-miR-4634, hsa-miR-4635, hsa-miR-4636, hsa-miR-4638-3p, hsa-miR-4638-5p, hsa-miR-4643, hsa-miR-4644, hsa-miR-4645-3p, hsa-miR-4645-5p, hsa-miR-4649-3p, hsa-miR-4650-3p, hsa-miR-4651, hsa-miR-4653-3p, hsa-miR-4655-3p, hsa-miR-4656, hsa-miR-4659a-3p, hsa-miR-4659a-5p, hsa-miR-4659b-3p, hsa-miR-4659b-5p,
hsa-miR-466, hsa-miR-4660, hsa-miR-4661-3p, hsa-miR-4662a-3p, hsa-miR-4662a-5p, hsa-miR-4666a-5p, hsa-miR-4668-3p, hsa-miR-4668-5p, hsa-miR-4670-3p, hsa-miR-4671-3p, hsa-miR-4672, hsa-miR-4673, hsa-miR-4675, hsa-miR-4680-5p, hsa-miR-4684-5p, hsa-miR-4685-3p, hsa-miR-4685-5p, hsa-miR-4686, hsa-miR-4687-5p, hsa-miR-4688, hsa-miR-4690-5p, hsa-miR-4691-5p, hsa-miR-4692, hsa-miR-4693-3p, hsa-miR-4693-5p,
hsa-miR-4694-3p, hsa-miR-4695-3p, hsa-miR-4695-5p, hsa-miR-4697-5p, hsa-miR-4699-3p, hsa-miR-4699-5p, hsa-miR-4701-3p, hsa-miR-4704-3p, hsa-miR-4704-5p, hsa-miR-4706, hsa-miR-4707-5p, hsa-miR-4708-5p, hsa-miR-4709-5p, hsa-miR-4710, hsa-miR-4711-3p, hsa-miR-4712-3p, hsa-miR-4712-5p, hsa-miR-4713-3p, hsa-miR-4713-5p, hsa-miR-4714-3p, hsa-miR-4714-5p, hsa-miR-4715-3p, hsa-miR-4717-5p, hsa-miR-4718, hsa-miR-4719,
hsa-miR-4721, hsa-miR-4722-3p, hsa-miR-4722-5p, hsa-miR-4723-3p, hsa-miR-4723-5p, hsa-miR-4725-3p, hsa-miR-4725-5p, hsa-miR-4726-3p, hsa-miR-4727-5p, hsa-miR-4728-5p, hsa-miR-4731-3p, hsa-miR-4731-5p, hsa-miR-4732-3p, hsa-miR-4735-3p, hsa-miR-4735-5p, hsa-miR-4736, hsa-miR-4738-3p, hsa-miR-4739, hsa-miR-4741, hsa-miR-4745-5p, hsa-miR-4746-3p, hsa-miR-4747-5p, hsa-miR-4748, hsa-miR-4749-5p, hsa-miR-4753-3p,
hsa-miR-4753-5p, hsa-miR-4755-3p, hsa-miR-4755-5p, hsa-miR-4756-3p, hsa-miR-4756-5p, hsa-miR-4758-3p, hsa-miR-4759, hsa-miR-4760-3p, hsa-miR-4761-3p, hsa-miR-4761-5p, hsa-miR-4762-3p, hsa-miR-4762-5p, hsa-miR-4763-3p, hsa-miR-4766-3p, hsa-miR-4767, hsa-miR-4768-3p, hsa-miR-4768-5p, hsa-miR-4769-3p, hsa-miR-4770, hsa-miR-4771, hsa-miR-4773, hsa-miR-4774-5p, hsa-miR-4775, hsa-miR-4776-3p, hsa-miR-4777-5p,
hsa-miR-4779, hsa-miR-4780, hsa-miR-4782-3p, hsa-miR-4784, hsa-miR-4789-3p, hsa-miR-4789-5p, hsa-miR-4790-3p, hsa-miR-4791, hsa-miR-4793-3p, hsa-miR-4796-3p, hsa-miR-4797-5p, hsa-miR-4798-3p, hsa-miR-4799-5p, hsa-miR-4801, hsa-miR-483-3p, hsa-miR-484, hsa-miR-485-5p, hsa-miR-486-3p, hsa-miR-486-5p, hsa-miR-487a-3p, hsa-miR-489-3p, hsa-miR-490-3p, hsa-miR-491-3p, hsa-miR-491-5p, hsa-miR-492,
hsa-miR-493-3p, hsa-miR-494-3p, hsa-miR-494-5p, hsa-miR-496, hsa-miR-497-3p, hsa-miR-497-5p, hsa-miR-499a-5p, hsa-miR-499b-5p, hsa-miR-5004-5p, hsa-miR-5006-3p, hsa-miR-5006-5p, hsa-miR-5007-3p, hsa-miR-5007-5p, hsa-miR-5008-5p, hsa-miR-5009-3p, hsa-miR-500b-3p, hsa-miR-5010-3p, hsa-miR-5010-5p, hsa-miR-5011-3p, hsa-miR-5011-5p, hsa-miR-503-5p, hsa-miR-504-3p, hsa-miR-505-3p, hsa-miR-505-5p, hsa-miR-507,
hsa-miR-508-3p, hsa-miR-508-5p, hsa-miR-5088-5p, hsa-miR-5089-3p, hsa-miR-509-3-5p, hsa-miR-509-5p, hsa-miR-5093, hsa-miR-510-3p, hsa-miR-510-5p, hsa-miR-511-3p, hsa-miR-512-3p, hsa-miR-512-5p, hsa-miR-513a-3p, hsa-miR-513b-3p, hsa-miR-513c-3p, hsa-miR-513c-5p, hsa-miR-514a-5p, hsa-miR-514b-5p, hsa-miR-515-3p, hsa-miR-515-5p, hsa-miR-516a-3p, hsa-miR-516b-3p, hsa-miR-5186, hsa-miR-5189-3p, hsa-miR-5189-5p,
hsa-miR-518a-5p, hsa-miR-518c-3p, hsa-miR-518d-5p, hsa-miR-518e-5p, hsa-miR-518f-5p, hsa-miR-5190, hsa-miR-5192, hsa-miR-5194, hsa-miR-5195-5p, hsa-miR-5196-5p, hsa-miR-5197-3p, hsa-miR-5197-5p, hsa-miR-519a-3p, hsa-miR-519a-5p, hsa-miR-519b-3p, hsa-miR-519b-5p, hsa-miR-519c-3p, hsa-miR-519c-5p, hsa-miR-519d-3p, hsa-miR-519e-5p, hsa-miR-520a-3p, hsa-miR-520a-5p, hsa-miR-520b-3p, hsa-miR-520c-3p, hsa-miR-520c-5p,
hsa-miR-520d-3p, hsa-miR-520d-5p, hsa-miR-520e-3p, hsa-miR-520g-3p, hsa-miR-520h, hsa-miR-522-3p, hsa-miR-522-5p, hsa-miR-523-5p, hsa-miR-524-5p, hsa-miR-525-5p, hsa-miR-526a-5p, hsa-miR-526b-5p, hsa-miR-527, hsa-miR-532-3p, hsa-miR-532-5p, hsa-miR-539-3p, hsa-miR-541-3p, hsa-miR-541-5p, hsa-miR-542-3p, hsa-miR-542-5p, hsa-miR-543, hsa-miR-544a, hsa-miR-544b, hsa-miR-545-3p, hsa-miR-548a-5p,
hsa-miR-548aa, hsa-miR-548ab, hsa-miR-548ac, hsa-miR-548ad-5p, hsa-miR-548ae-3p, hsa-miR-548ae-5p, hsa-miR-548ag, hsa-miR-548ah-3p, hsa-miR-548ai, hsa-miR-548aj-3p, hsa-miR-548aj-5p, hsa-miR-548ak, hsa-miR-548am-3p, hsa-miR-548am-5p, hsa-miR-548an, hsa-miR-548ao-3p, hsa-miR-548ap-3p, hsa-miR-548ap-5p, hsa-miR-548aq-3p, hsa-miR-548aq-5p, hsa-miR-548ar-5p, hsa-miR-548as-3p, hsa-miR-548as-5p, hsa-miR-548at-3p, hsa-miR-548au-3p,
hsa-miR-548au-5p, hsa-miR-548av-3p, hsa-miR-548aw, hsa-miR-548ax, hsa-miR-548ay-3p, hsa-miR-548ay-5p, hsa-miR-548az-5p, hsa-miR-548b-3p, hsa-miR-548b-5p, hsa-miR-548ba, hsa-miR-548bb-3p, hsa-miR-548bb-5p, hsa-miR-548c-3p, hsa-miR-548c-5p, hsa-miR-548d-3p, hsa-miR-548d-5p, hsa-miR-548e-5p, hsa-miR-548f-5p, hsa-miR-548g-3p, hsa-miR-548g-5p, hsa-miR-548h-3p, hsa-miR-548h-5p, hsa-miR-548i, hsa-miR-548j-3p, hsa-miR-548j-5p,
hsa-miR-548l, hsa-miR-548n, hsa-miR-548o-3p, hsa-miR-548o-5p, hsa-miR-548q, hsa-miR-548s, hsa-miR-548t-3p, hsa-miR-548t-5p, hsa-miR-548u, hsa-miR-548v, hsa-miR-548w, hsa-miR-548x-3p, hsa-miR-548x-5p, hsa-miR-548y, hsa-miR-548z, hsa-miR-549a-3p, hsa-miR-550b-3p, hsa-miR-551b-5p, hsa-miR-553, hsa-miR-554, hsa-miR-555, hsa-miR-556-5p, hsa-miR-557, hsa-miR-5579-3p, hsa-miR-5580-3p,
hsa-miR-5580-5p, hsa-miR-5581-5p, hsa-miR-5582-3p, hsa-miR-5582-5p, hsa-miR-5583-3p, hsa-miR-5584-3p, hsa-miR-5584-5p, hsa-miR-5586-3p, hsa-miR-5586-5p, hsa-miR-5587-3p, hsa-miR-5589-5p, hsa-miR-559, hsa-miR-5590-5p, hsa-miR-5591-5p, hsa-miR-561-5p, hsa-miR-562, hsa-miR-5682, hsa-miR-5683, hsa-miR-5684, hsa-miR-5690, hsa-miR-5692a, hsa-miR-5696, hsa-miR-5697, hsa-miR-5698, hsa-miR-5699-3p,
hsa-miR-5699-5p, hsa-miR-570-3p, hsa-miR-570-5p, hsa-miR-5700, hsa-miR-5703, hsa-miR-5707, hsa-miR-574-5p, hsa-miR-576-3p, hsa-miR-576-5p, hsa-miR-578, hsa-miR-5787, hsa-miR-579-3p, hsa-miR-580-3p, hsa-miR-582-5p, hsa-miR-583, hsa-miR-584-5p, hsa-miR-585-5p, hsa-miR-587, hsa-miR-590-3p, hsa-miR-592, hsa-miR-593-3p, hsa-miR-593-5p, hsa-miR-595, hsa-miR-597-5p, hsa-miR-599,
hsa-miR-603, hsa-miR-604, hsa-miR-605-3p, hsa-miR-606, hsa-miR-607, hsa-miR-6074, hsa-miR-6075, hsa-miR-6078, hsa-miR-6079, hsa-miR-608, hsa-miR-6081, hsa-miR-6086, hsa-miR-6088, hsa-miR-6090, hsa-miR-612, hsa-miR-6127, hsa-miR-6129, hsa-miR-613, hsa-miR-6130, hsa-miR-6131, hsa-miR-6132, hsa-miR-6133, hsa-miR-6134, hsa-miR-615-3p, hsa-miR-616-5p,
hsa-miR-6165, hsa-miR-619-3p, hsa-miR-619-5p, hsa-miR-623, hsa-miR-624-3p, hsa-miR-624-5p, hsa-miR-627-3p, hsa-miR-627-5p, hsa-miR-629-3p, hsa-miR-629-5p, hsa-miR-630, hsa-miR-632, hsa-miR-637, hsa-miR-638, hsa-miR-640, hsa-miR-641, hsa-miR-642a-3p, hsa-miR-642a-5p, hsa-miR-642b-3p, hsa-miR-644a, hsa-miR-645, hsa-miR-646, hsa-miR-647, hsa-miR-6499-3p, hsa-miR-6500-5p,
hsa-miR-6501-3p, hsa-miR-6501-5p, hsa-miR-6504-3p, hsa-miR-6504-5p, hsa-miR-6505-5p, hsa-miR-6506-5p, hsa-miR-6509-3p, hsa-miR-651-3p, hsa-miR-6510-5p, hsa-miR-6511a-3p, hsa-miR-6511b-3p, hsa-miR-6512-3p, hsa-miR-6512-5p, hsa-miR-6513-3p, hsa-miR-6513-5p, hsa-miR-6514-3p, hsa-miR-6515-5p, hsa-miR-6516-3p, hsa-miR-6516-5p, hsa-miR-652-5p, hsa-miR-654-5p, hsa-miR-655-5p, hsa-miR-656-3p, hsa-miR-661, hsa-miR-663a,
hsa-miR-664a-3p, hsa-miR-664b-3p, hsa-miR-665, hsa-miR-670-3p, hsa-miR-670-5p, hsa-miR-671-5p, hsa-miR-6715b-3p, hsa-miR-6715b-5p, hsa-miR-6720-5p, hsa-miR-6721-5p, hsa-miR-6722-3p, hsa-miR-6726-5p, hsa-miR-6727-3p, hsa-miR-6728-3p, hsa-miR-6729-3p, hsa-miR-6730-3p, hsa-miR-6730-5p, hsa-miR-6731-5p, hsa-miR-6732-3p, hsa-miR-6732-5p, hsa-miR-6734-3p, hsa-miR-6734-5p, hsa-miR-6735-5p, hsa-miR-6736-3p, hsa-miR-6736-5p,
hsa-miR-6738-3p, hsa-miR-6738-5p, hsa-miR-6740-3p, hsa-miR-6741-3p, hsa-miR-6741-5p, hsa-miR-6743-5p, hsa-miR-6745, hsa-miR-6746-5p, hsa-miR-6747-3p, hsa-miR-6748-3p, hsa-miR-6748-5p, hsa-miR-6749-3p, hsa-miR-6750-5p, hsa-miR-6752-3p, hsa-miR-6752-5p, hsa-miR-6754-5p, hsa-miR-6756-3p, hsa-miR-6756-5p, hsa-miR-6758-3p, hsa-miR-6758-5p, hsa-miR-6760-5p, hsa-miR-6762-3p, hsa-miR-6763-3p, hsa-miR-6764-5p, hsa-miR-6766-3p,
hsa-miR-6766-5p, hsa-miR-6768-5p, hsa-miR-6769a-3p, hsa-miR-6769a-5p, hsa-miR-6769b-3p, hsa-miR-6769b-5p, hsa-miR-6770-5p, hsa-miR-6771-3p, hsa-miR-6771-5p, hsa-miR-6775-3p, hsa-miR-6777-5p, hsa-miR-6778-3p, hsa-miR-6778-5p, hsa-miR-6779-5p, hsa-miR-6780a-3p, hsa-miR-6780a-5p, hsa-miR-6780b-3p, hsa-miR-6780b-5p, hsa-miR-6782-5p, hsa-miR-6783-5p, hsa-miR-6784-3p, hsa-miR-6784-5p, hsa-miR-6785-5p, hsa-miR-6787-3p, hsa-miR-6787-5p,
hsa-miR-6788-5p, hsa-miR-6790-3p, hsa-miR-6791-3p, hsa-miR-6791-5p, hsa-miR-6792-3p, hsa-miR-6793-3p, hsa-miR-6794-3p, hsa-miR-6795-5p, hsa-miR-6796-3p, hsa-miR-6797-5p, hsa-miR-6799-3p, hsa-miR-6799-5p, hsa-miR-6801-3p, hsa-miR-6803-3p, hsa-miR-6805-5p, hsa-miR-6806-5p, hsa-miR-6807-5p, hsa-miR-6808-3p, hsa-miR-6808-5p, hsa-miR-6809-3p, hsa-miR-6809-5p, hsa-miR-6810-3p, hsa-miR-6811-3p, hsa-miR-6812-3p, hsa-miR-6814-5p,
hsa-miR-6815-5p, hsa-miR-6816-5p, hsa-miR-6817-3p, hsa-miR-6817-5p, hsa-miR-6818-3p, hsa-miR-6818-5p, hsa-miR-6820-3p, hsa-miR-6821-3p, hsa-miR-6822-5p, hsa-miR-6823-5p, hsa-miR-6824-5p, hsa-miR-6825-5p, hsa-miR-6826-5p, hsa-miR-6827-5p, hsa-miR-6828-5p, hsa-miR-6829-3p, hsa-miR-6829-5p, hsa-miR-6830-5p, hsa-miR-6831-5p, hsa-miR-6832-3p, hsa-miR-6833-3p, hsa-miR-6833-5p, hsa-miR-6834-5p, hsa-miR-6836-3p, hsa-miR-6836-5p,
hsa-miR-6837-5p, hsa-miR-6838-5p, hsa-miR-6840-3p, hsa-miR-6841-5p, hsa-miR-6842-3p, hsa-miR-6842-5p, hsa-miR-6843-3p, hsa-miR-6845-3p, hsa-miR-6846-5p, hsa-miR-6847-3p, hsa-miR-6847-5p, hsa-miR-6848-3p, hsa-miR-6848-5p, hsa-miR-6849-3p, hsa-miR-6851-3p, hsa-miR-6851-5p, hsa-miR-6852-3p, hsa-miR-6854-3p, hsa-miR-6855-3p, hsa-miR-6856-3p, hsa-miR-6856-5p, hsa-miR-6857-3p, hsa-miR-6859-5p, hsa-miR-6860, hsa-miR-6864-3p,
hsa-miR-6864-5p, hsa-miR-6865-5p, hsa-miR-6866-3p, hsa-miR-6866-5p, hsa-miR-6867-3p, hsa-miR-6867-5p, hsa-miR-6868-3p, hsa-miR-6869-5p, hsa-miR-6870-3p, hsa-miR-6870-5p, hsa-miR-6871-5p, hsa-miR-6873-3p, hsa-miR-6873-5p, hsa-miR-6874-5p, hsa-miR-6875-3p, hsa-miR-6875-5p, hsa-miR-6876-5p, hsa-miR-6878-5p, hsa-miR-6879-5p, hsa-miR-6880-5p, hsa-miR-6881-3p, hsa-miR-6882-3p, hsa-miR-6882-5p, hsa-miR-6883-5p, hsa-miR-6884-3p,
hsa-miR-6884-5p, hsa-miR-6885-5p, hsa-miR-6887-5p, hsa-miR-6888-3p, hsa-miR-6889-5p, hsa-miR-6890-3p, hsa-miR-6891-5p, hsa-miR-6892-3p, hsa-miR-6892-5p, hsa-miR-6893-5p, hsa-miR-6894-5p, hsa-miR-6895-3p, hsa-miR-7-1-3p, hsa-miR-7-2-3p, hsa-miR-7-5p, hsa-miR-708-5p, hsa-miR-7106-3p, hsa-miR-7106-5p, hsa-miR-7109-5p, hsa-miR-7110-3p, hsa-miR-7110-5p, hsa-miR-7111-5p, hsa-miR-7113-3p, hsa-miR-7114-3p, hsa-miR-7114-5p,
hsa-miR-7150, hsa-miR-7152-3p, hsa-miR-7155-3p, hsa-miR-7156-3p, hsa-miR-7157-5p, hsa-miR-7158-3p, hsa-miR-7158-5p, hsa-miR-7160-5p, hsa-miR-7161-5p, hsa-miR-7162-5p, hsa-miR-718, hsa-miR-744-3p, hsa-miR-744-5p, hsa-miR-7515, hsa-miR-758-5p, hsa-miR-759, hsa-miR-761, hsa-miR-764, hsa-miR-765, hsa-miR-766-3p, hsa-miR-766-5p, hsa-miR-767-3p, hsa-miR-769-3p, hsa-miR-769-5p, hsa-miR-770-5p,
hsa-miR-7702, hsa-miR-7703, hsa-miR-7705, hsa-miR-7843-5p, hsa-miR-7844-5p, hsa-miR-7845-5p, hsa-miR-7847-3p, hsa-miR-7848-3p, hsa-miR-7849-3p, hsa-miR-7851-3p, hsa-miR-7853-5p, hsa-miR-7854-3p, hsa-miR-7856-5p, hsa-miR-7973, hsa-miR-7977, hsa-miR-8055, hsa-miR-8056, hsa-miR-8057, hsa-miR-8064, hsa-miR-8066, hsa-miR-8068, hsa-miR-8071, hsa-miR-8073, hsa-miR-8075, hsa-miR-8076,
hsa-miR-8078, hsa-miR-8081, hsa-miR-8082, hsa-miR-8083, hsa-miR-8084, hsa-miR-8085, hsa-miR-8087, hsa-miR-8485, hsa-miR-873-3p, hsa-miR-873-5p, hsa-miR-874-5p, hsa-miR-875-3p, hsa-miR-877-3p, hsa-miR-877-5p, hsa-miR-887-5p, hsa-miR-888-3p, hsa-miR-889-3p, hsa-miR-889-5p, hsa-miR-890, hsa-miR-891a-3p, hsa-miR-891b, hsa-miR-892a, hsa-miR-9-3p, hsa-miR-9-5p, hsa-miR-920,
hsa-miR-921, hsa-miR-924, hsa-miR-92a-1-5p, hsa-miR-92a-2-5p, hsa-miR-92a-3p, hsa-miR-92b-3p, hsa-miR-92b-5p, hsa-miR-93-3p, hsa-miR-93-5p, hsa-miR-935, hsa-miR-936, hsa-miR-939-3p, hsa-miR-939-5p, hsa-miR-940, hsa-miR-941, hsa-miR-942-5p, hsa-miR-943, hsa-miR-95-5p, hsa-miR-9500, hsa-miR-96-3p, hsa-miR-96-5p, hsa-miR-98-5p, hsa-miR-99a-5p, hsa-miR-99b-3p, hsa-miR-99b-5p
